CTD Gene-Chemical Interactions
Organism: Homo sapiens
Source: Harmonizome
Chemical-gene interactions curated from literature

ditekiren: ABCB11
Chloralose: FOS, GABBR1, GABRA2, GABRB1, MPO, TH
  A dioxolane that has formula C8H11Cl3O6. (Chemical Entities of Biological Interest Ontology, CHEBI_81902)
deoxymiroestrol: ESR1
  An organooxygen compound that has formula C20H22O5. (Chemical Entities of Biological Interest Ontology, CHEBI_81554)
morphinone: CASP3
  A morphinane alkaloid that has formula C17H17NO3. (Chemical Entities of Biological Interest Ontology, CHEBI_16315)
rimabotulinumtoxinB: CALCA, VAMP1, VAMP2, VAMP3
SC 514: CCL2, CXCL8
10-hydroxynortriptyline: CYP2D6
TGX 221: AKT1, PIK3CB, PTEN, TNF
nitecapone: COMT
sophocarpine: HNF4A, IL6, NFKBIA, NOS2, PTGS2, TNF
Mannans: IRAK3, MMP9, PTGS2
BQ 485: BCL2, EDN1, EDNRA
  A peptide that has formula C35H44N6O5. (Chemical Entities of Biological Interest Ontology, CHEBI_2966)
dimethoxy-4-indophenyl-2-aminopropane: PRL
Temazepam: CYP3A4
1,6-dichlorosucrose: TAS1R2, TAS1R3
3-aminothioacridone: CDK4, TP53
dehydroglyasperin D: PPARG
Trioxsalen: IFNG, JUN, NOS2
Tetrachlorvinphos: NR1I2
  An alkenyl phosphate that has formula C10H9Cl4O4P. (Chemical Entities of Biological Interest Ontology, CHEBI_35005)
4-ethylguaiacol: ALB
MZ-J-7-118: GHRHR
2-chlorodibenzo-4-dioxin: BCL6
iloperidone: ABCB11
Ipodate: GPD2, ODC1
BIA 3-335: COMT
Cytokines: NOS2
tricaine: SLC6A2
  A benzoate ester that has formula C9H11NO2. (Chemical Entities of Biological Interest Ontology, CHEBI_81494)
wogonoside: MAPK1, MAPK3, TLR4
U 78517F: CAT, NFKBIA, RELA
abanoquil: ADRA1A, ADRA1B, ADRA1D
